Organism: Homo sapiens
Source: Gene Ontology annotations
Aspect: biological process
Further genes annotated only to more specific terms: 658
Evidence codes: IBA biological aspect of ancestor; NAS non-traceable author statement; TAS traceable author statement

Genes annotated directly (7):
- AGO2 (argonaute RISC catalytic component 2): involved in, TAS; IBA
- CELF1 (CUGBP Elav-like family member 1): involved in, NAS PMID:10893231
- NCBP1 (nuclear cap binding protein subunit 1): involved in, NAS PMID:19632182; NAS PMID:26382858
- NCBP2 (nuclear cap binding protein subunit 2): involved in, NAS PMID:19632182
- NCBP3 (nuclear cap binding subunit 3): involved in, NAS PMID:26382858
- TSN (translin): involved in, NAS PMID:21552258
- TSNAX (translin associated factor X): involved in, NAS PMID:21552258

Genes annotated directly: involved in, IBA (7):
- AGO4 (argonaute RISC component 4)
- AGO3 (argonaute RISC catalytic component 3)
- HELZ2 (helicase with zinc finger 2)
- MOV10L1 (Mov10 like RNA helicase 1)
- MOV10 (Mov10 RNA helicase)
- AGO1 (argonaute RISC component 1)
- HELZ (helicase with zinc finger)

Complexes and other annotated entities (3):
- Alternative nuclear cap-binding complex: involved in, NAS PMID:26382858
- Nuclear cap-binding complex: involved in, NAS PMID:19632182
- C3PO endoribonuclease complex: involved in, NAS PMID:21552258

GO term: regulatory ncRNA-mediated post-transcriptional gene silencing
A posttranscriptional gene silencing pathway in which regulatory RNAs elicit silencing of specific target genes, either by mRNA destabilization or inhibition of translation.
Identifier: GO:0035194
Synonyms: ncRNA-mediated post-transcriptional gene silencing; posttranscriptional gene silencing by RNA; RNA-dependent post-transcriptional gene silencing; RNA-mediated post-transcriptional gene silencing; RNA-mediated posttranscriptional gene silencing
Parent terms: is a post-transcriptional gene silencing; is a regulatory ncRNA-mediated gene silencing
Child terms with annotated genes: lncRNA-mediated post-transcriptional gene silencing (19); miRNA-mediated post-transcriptional gene silencing (646); siRNA-mediated post-transcriptional gene silencing (1); piRNA-mediated gene silencing by mRNA destabilization (4)
